dorsopharyngeal organ
Drosophila melanogaster, FlyBase phenotype annotations (phenotypic class, or the anatomical structure affected)

Sensillum of the larval head that is located proximal to the dorsal pharyngeal sense organ along the labral nerve (Campos-Ortega and Hartenstein, 1997; Gendre et al., 2004). It is innervated by 5 neurons (Gendre et al., 2004; Stewart et al., 2015).

Identifier: FBbt:00002652
Synonyms: dorsal pharyngeal organ; dpo
Parent terms: is a embryonic/larval labral segment sense organ; is a internal sensillum; is a embryonic/larval head sensillum; part of larval labral sensory complex

Genes whose perturbation gives this phenotype (3):
- croc (crocodile): croc<5F59> PMID:7915837
- hkb (huckebein): hkb<2> PMID:7915837
- tor (torso): tor<4> PMID:7915837; tor<4> PMID:28306063
